Organism: Homo sapiens
Source: miEAA, NPInter precursor

microRNAs (3):
hsa-mir-24-1, hsa-mir-6838, hsa-mir-32

microRNA set: LY6K
